H3K79me2_liver_mm9_1 (part 2 of 2)
Mus musculus (genes given as human orthologs), Harmonizome dataset ENCODE Histone Modification Site Profiles

Set type: histone modification site profile
Association: gene-histone modification site profile associations by modification of histone near gene in cell line
Measurement: histone DNA-binding by ChIP-seq

Genes, continued:
NACA, NACC1, NACC2, NADK2, NAE1, NAGS, NAIF1, NANP, NAP1L1, NAP1L4, NAPB, NAPRT, NARS1, NASP, NAT8, NAT9, NAXD, NBAS, NBEAL1, NBEAL2, NBN, NBR1, NCAPH2, NCKAP1, NCOA1,
NCOA3, NCOA4, NCOA5, NCOR1, NCSTN, NDFIP1, NDFIP2, NDRG3, NDST1, NDST2, NDUFA1, NDUFA10, NDUFA12, NDUFA13, NDUFA3, NDUFA8, NDUFAB1, NDUFAF1, NDUFAF4, NDUFAF6, NDUFAF7, NDUFAF8, NDUFB11, NDUFB3, NDUFB4,
NDUFB5, NDUFB6, NDUFB8, NDUFB9, NDUFC2, NDUFS1, NDUFS2, NDUFS3, NDUFS4, NDUFS5, NDUFS7, NDUFS8, NDUFV2, NDUFV3, NEAT1, NECAP1, NECAP2, NECTIN3, NEDD1, NEDD8, NEK9, NELFA, NELFB, NELFCD, NEURL1B,
NEURL2, NF1, NFIB, NFIC, NFKB1, NFKBIA, NFKBIB, NFKBIE, NFKBIL1, NFRKB, NFX1, NFXL1, NFYA, NGDN, NGLY1, NHERF1, NHERF2, NHLRC2, NHLRC3, NHP2, NHSL3, NIF3L1, NIFK, NIP7, NIPA2,
NIPSNAP2, NISCH, NIT1, NIT2, NKAP, NKAPD1, NKIRAS1, NKRF, NLK, NMD3, NME2, NME3, NMI, NMRK1, NMT1, NNAT, NNMT, NNT, NOA1, NOAZFP, NOC3L, NOC4L, NOCT, NOD1, NOL10,
NOL12, NOL9, NOM1, NOMO1, NOP10, NOP56, NOP58, NOP9, NOPCHAP1, NOSIP, NOTUM, NPAS2, NPC1, NPEPPS, NPLOC4, NPRL3, NPTN, NR0B2, NR1H3, NR1H4, NR1I2, NR1I3, NR3C1, NR6A1, NRBF2,
NRBP1, NRF1, NRIP1, NRSN1, NSA2, NSD2, NSD3, NSF, NSMCE2, NSMF, NSRP1, NSUN2, NSUN3, NT5C3A, NT5DC1, NT5DC3, NT5M, NTAQ1, NTMT1, NTNG2, NUCKS1, NUCLEOLIN, NUDC, NUDT13, NUDT21,
NUDT4, NUDT5, NUDT7, NUFIP1, NUFIP2, NUMB, NUP153, NUP188, NUP205, NUP210, NUP214, NUP35, NUP54, NUP58, NUP88, NUP98, NUS1, NUTF2, NXF1, OAZ1, OAZ2, OBI1, OCIAD1, OCLN, ODC1,
ODF2, OFD1, OGA, OGFOD1, OGFR, OGFRL1, OGT, ONECUT1, ONECUT2, OPA1, OPLAH, OPTN, ORC2, ORC4, ORC6, ORMDL2, ORMDL3, OSBP, OSBPL11, OSBPL2, OSBPL8, OSER1, OSGIN2, OSTF1, OSTM1,
OTUD1, OTUD4, OTUD5, OTULIN, OXLD1, OXSM, OXSR1, P2RX3, P3H1, P4HB, PABPC1, PABPN1, PACS1, PACS2, PACSIN2, PACSIN3, PAF1, PAFAH1B1, PAFAH1B2, PAG1, PAH, PAICS, PAIP1, PAK1IP1, PAK2,
PALB2, PALS1, PALS2, PAM16, PAN3, PANK2, PANK3, PANK4, PAPOLG, PAPSS2, PAQR9, PARD3, PARD3B, PARD6B, PARG, PARL, PARP1, PARP12, PARP3, PARP4, PARVA, PATL1, PATZ1, PAXIP1, PBRM1,
PC, PCBD1, PCBP1, PCBP2, PCDH1, PCDHGC5, PCF11, PCGF2, PCGF3, PCGF5, PCID2, PCIF1, PCM1, PCMT1, PCNA, PCNP, PCNX1, PCP4L1, PCSK4, PCSK5, PCSK6, PCSK7, PCSK9, PCYT2, PDAP1,
PDCD10, PDCD11, PDCD2, PDCD6IP, PDCD7, PDCL3, PDE3B, PDE4C, PDE7A, PDE8A, PDF, PDGFA, PDHB, PDHX, PDIA3, PDIA4, PDIA5, PDIA6, PDIK1L, PDLIM1, PDLIM5, PDPR, PDRG1, PDS5B, PDXDC1,
PDZD8, PDZK1, PEBP1, PELI1, PELO, PELP1, PER1, PERP, PES1, PET100, PEX11B, PEX11G, PEX14, PEX16, PEX19, PEX3, PEX5, PEX6, PFDN1, PFDN2, PFDN6, PFN2, PGAM1, PGAM5, PGCKA1,
PGGT1B, PGK1, PGLS, PGM2, PGP, PGRMC1, PGRMC2, PGS1, PHACTR4, PHAX, PHB2, PHC3, PHETA1, PHF1, PHF10, PHF12, PHF14, PHF2, PHF20L1, PHF3, PHF5A, PHF6, PHF7, PHKA1, PHKA2,
PHKG2, PHLDA1, PHLDB2, PHLDB3, PHLPP1, PHLPP2, PHOSPHO2, PHRF1, PHTF2, PHYHD1, PI4K2A, PI4K2B, PI4KA, PI4KB, PIAS1, PIAS3, PIAS4, PICALM, PID1, PIERCE1, PIGB, PIGC, PIGL, PIGM, PIGN,
PIGQ, PIGR, PIGT, PIGW, PIGX, PIH1D2, PIK3AP1, PIK3C3, PIK3CA, PIK3R1, PIK3R4, PIKFYVE, PIM1, PIM3, PIN1, PIN4, PIP4K2B, PIP4K2C, PIP4P1, PIP5K1A, PIPOX, PITHD1, PITPNA, PITPNB, PITPNC1,
PITPNM2, PKD1, PKD2, PKDCC, PKIG, PKLR, PKN1, PKN2, PKP4, PLA2G12B, PLAA, PLAGL2, PLBD1, PLBD2, PLCB3, PLCL2, PLD3, PLEKHA3, PLEKHA4, PLEKHA5, PLEKHA6, PLEKHA7, PLEKHG3, PLEKHG5, PLEKHH3,
PLEKHM1, PLEKHM2, PLET1, PLG, PLIN2, PLLP, PLN, PLOD1, PLPP3, PLRG1, PLSCR2, PLSCR3, PLXNA2, PML, PMM2, PMPCA, PMPCB, PNISR, PNKD, PNN, PNRC1, POFUT1, POFUT4, POGZ, POLB,
POLD1, POLDIP2, POLDIP3, POLG, POLH, POLK, POLL, POLR1A, POLR1B, POLR1C, POLR1D, POLR1H, POLR1HASP, POLR2A, POLR2B, POLR2C, POLR2E, POLR2L, POLR2M, POLR3A, POLR3B, POLR3C, POLR3H, POLRMT, POM121,
POMP, PON1, PON2, POP1, POP4, POR, POT1, POU2F1, PPAN, PPARA, PPARD, PPARGC1B, PPAT, PPFIA1, PPFIBP1, PPHLN1, PPIA, PPID, PPIE, PPIL3, PPIL4, PPIL6, PPM1A, PPM1B, PPM1G,
PPP1CA, PPP1CB, PPP1R12A, PPP1R13B, PPP1R14B, PPP1R15A, PPP1R15B, PPP1R21, PPP1R3B, PPP1R9B, PPP2CA, PPP2CB, PPP2R1B, PPP2R2A, PPP2R2D, PPP2R5A, PPP2R5B, PPP2R5E, PPP3CA, PPP3CB, PPP4C, PPP4R1, PPP4R2, PPP4R3A, PPP6C,
PPP6R1, PPP6R2, PPP6R3, PPRC1, PRADC1, PRCC, PRDM15, PRDM2, PRDM4, PRDX1, PRDX6, PREB, PRELID1, PREP, PRIMPOL, PRKAA1, PRKAA2, PRKACA, PRKACB, PRKAG1, PRKAG2, PRKAR1A, PRKAR2A, PRKCD, PRKCE,
PRKCI, PRKCZ, PRKD2, PRKRIP1, PRMT1, PROC, PRODH, PROS1, PROSER1, PROSER2, PROX1, PROZ, PRP4K, PRPF18, PRPF19, PRPF31, PRPF38B, PRPF39, PRPF40A, PRPF8, PRPS1, PRPSAP1, PRPSAP2, PRR12, PRR13,
PRR14L, PRR16, PRR5, PRRC1, PRRC2B, PRRC2C, PRRG2, PRSS48, PRUNE1, PSD3, PSEN2, PSKH1, PSMA2, PSMA3, PSMA4, PSMA6, PSMA7, PSMB1, PSMB2, PSMB3, PSMB4, PSMB5, PSMB7, PSMC1, PSMC2,
PSMC4, PSMC5, PSMC6, PSMD1, PSMD11, PSMD12, PSMD13, PSMD14, PSMD2, PSMD3, PSMD5, PSMD6, PSMD7, PSMD9, PSME1, PSME2, PSME3, PSME3IP1, PSME4, PSMF1, PSMG3, PSPC1, PSPH, PSTPIP2, PTAR1,
PTBP2, PTBP3, PTCD1, PTCD3, PTDSS2, PTEN, PTGES3, PTGES3L, PTGR2, PTK2, PTK2B, PTMA, PTMS, PTP4A1, PTP4A2, PTPMT1, PTPN1, PTPN11, PTPN12, PTPN2, PTPN21, PTPN23, PTPN3, PTPN9, PTPRA,
PTPRB, PTPRG, PTPRJ, PTPRK, PTRH2, PTTG1, PTTG1IP, PUM1, PUM2, PURA, PURB, PUS7, PUSL1, PWP1, PWWP2A, PWWP2B, PXK, PXMP4, PXYLP1, PYGO2, PYM1, PZP, QDPR, QKI, QNG1,
QSER1, QSOX1, R3HCC1L, R3HDM1, R3HDM2, R3HDM4, RAB10, RAB11A, RAB11FIP1, RAB11FIP3, RAB12, RAB14, RAB17, RAB1A, RAB1B, RAB22A, RAB24, RAB2A, RAB32, RAB33B, RAB35, RAB3GAP2, RAB40C, RAB4A, RAB5C,
RAB5IF, RAB6A, RAB7A, RAB8A, RAB9A, RABGAP1, RABGEF1, RABGGTA, RABIF, RABL3, RABL6, RAC1, RACK1, RAD17, RAD21, RAD23B, RAD51B, RAD54L2, RAD9B, RAF1, RAI1, RAI14, RALA, RALGAPA2, RALGAPB,
RALGPS1, RALGPS2, RALY, RAMAC, RAN, RANBP10, RANBP6, RANBP9, RAP1A, RAP1B, RAP1GDS1, RAPGEF2, RAPGEF6, RAPH1, RARRES2, RARS1, RASA1, RASA2, RASGEF1B, RASSF8, RB1CC1, RBBP4, RBBP5, RBBP6, RBBP7,
RBBP9, RBFA, RBFOX2, RBKS, RBL2, RBM10, RBM12, RBM12B, RBM15, RBM15B, RBM17, RBM18, RBM22, RBM25, RBM26, RBM27, RBM28, RBM33, RBM38, RBM39, RBM4, RBM42, RBM45, RBM47, RBM5,
RBM6, RBMS1, RBMXL1, RBP4, RBPMS, RBPMS2, RBSN, RBX1, RC3H1, RC3H2, RCBTB2, RCC1, RCC1L, RCL1, RCOR1, RDH10, RDH11, RDH16, RDH5, RDX, RECQL, RECQL4, RECQL5, REEP3, REEP5,
REEP6, RELA, RELCH, REPIN1, REPS1, RERE, RESF1, RETREG3, REV1, REXO1, RFC1, RFC2, RFTN1, RFX7, RFXANK, RFXAP, RGL3, RGMB, RGS9BP, RHBDD2, RHBDD3, RHBDF1, RHBDL1, RHEB, RHOA,
RHOB, RHOBTB1, RHOD, RHOT1, RHOT2, RHOU, RIBC1, RIC1, RIC8A, RIC8B, RICTOR, RIDA, RIGI, RILPL2, RIOK3, RIOX1, RIOX2, RIPK1, RIPK2, RIPK4, RIPOR1, RLF, RMDN1, RMDN2, RMI1,
RMND5A, RNASEH2B, RND3, RNF10, RNF103, RNF11, RNF111, RNF114, RNF115, RNF125, RNF130, RNF138, RNF139, RNF141, RNF144A, RNF145, RNF149, RNF166, RNF167, RNF169, RNF170, RNF185, RNF19A, RNF2, RNF20,
RNF214, RNF216, RNF217, RNF24, RNF25, RNF31, RNF34, RNF4, RNF40, RNF43, RNF44, RNF5, RNF7, RNF8, RNGTT, RNMT, RNPEPL1, RNPS1, RNU12, ROBO4, ROCK1, ROCK2, ROM1, RP9, RPAIN,
RPAP3, RPE, RPF1, RPGRIP1L, RPIA, RPL10, RPL11, RPL12, RPL13, RPL14, RPL15, RPL17, RPL18A, RPL19, RPL23, RPL23A, RPL24, RPL27A, RPL29, RPL30, RPL31, RPL32, RPL34, RPL35, RPL36,
RPL36AL, RPL37, RPL37A, RPL38, RPL4, RPL5, RPL6, RPL7A, RPL7L1, RPL8, RPL9, RPN1, RPN2, RPP14, RPP30, RPRD1A, RPRD1B, RPRD2, RPS10, RPS13, RPS14, RPS15, RPS15A, RPS16, RPS17,
RPS19, RPS19BP1, RPS26, RPS27, RPS27A, RPS27L, RPS3, RPS3A, RPS6, RPS6KA3, RPS6KB1, RPS6KC1, RPS7, RPS8, RPSA, RPTOR, RRAGC, RRBP1, RREB1, RRN3, RRP36, RRP7A, RRP9, RSBN1, RSBN1L,
RSF1, RSL24D1, RSPRY1, RSRC1, RSRC2, RTCA, RTCB, RTF1, RTKN, RTN3, RTN4RL1, RTP3, RTP4, RTRAF, RUFY3, RUNDC1, RUSC2, RUSF1, RUVBL2, RWDD1, RWDD4, RYBP, RYK, S100A1, S100A10,
S100A13, S100PBP, S1PR1, S1PR2, SAA4, SACM1L, SAE1, SAFB2, SALL1, SAMD4B, SAMHD1, SAMTOR, SAP130, SAP18, SAP30BP, SAP30L, SAR1A, SAR1B, SARAF, SARDH, SARNP, SART1, SART3, SAV1, SAXO2,
SBDS, SBK1, SBNO1, SC5D, SCAF1, SCAF11, SCAF4, SCAF8, SCAMP2, SCAMP4, SCARB1, SCARF1, SCFD1, SCFD2, SCMH1, SCO1, SCRIB, SCRN2, SCRN3, SCX, SCYL1, SCYL2, SCYL3, SDC1, SDC3,
SDCBP, SDE2, SDF2, SDF4, SDHA, SDHAF2, SDHC, SDHD, SDR42E1, SEC11A, SEC11C, SEC13, SEC14L1, SEC14L2, SEC14L4, SEC16A, SEC22B, SEC23A, SEC23B, SEC24A, SEC24B, SEC24C, SEC31A, SEC61A1, SEC62,
SEC63, SECISBP2, SECISBP2L, SEH1L, SEL1L, SELENOF, SELENOI, SELENOP, SELENOS, SEM1, SEMA4G, SENP2, SENP5, SENP6, SEPHS1, SEPHS2, SEPSECS, SEPTIN10, SEPTIN7, SERBP1, SERF2, SERINC1, SERINC3, SERINC5, SERP1,
SERPINA3, SERPINB6, SERPINC1, SERPIND1, SERPINF1, SERPINF2, SERPING1, SERPINI1, SERTAD1, SESN1, SESN2, SET, SETD1A, SETD2, SETD3, SETD5, SETDB2, SF1, SF3A1, SF3B3, SFPQ, SFSWAP, SFT2D1, SFT2D2, SFT2D3,
SGF29, SGK2, SGK3, SGMS1, SGMS2, SGPL1, SGPP1, SH3BGRL2, SH3BP2, SH3BP5, SH3BP5L, SH3GLB2, SH3RF1, SH3YL1, SHANK3, SHARPIN, SHF, SHFL, SHLD2, SHMT1, SHOC2, SHPK, SHPRH, SHROOM1, SHTN1,
SIAH1, SIAH2, SIDT2, SIK1, SIK3, SIMC1, SIN3B, SIPA1L2, SIPA1L3, SIRT2, SIRT3, SIRT4, SIRT5, SIRT7, SKAP2, SKIL, SKP1, SKP2, SLAIN2, SLBP, SLC10A1, SLC10A5, SLC10A7, SLC11A2, SLC12A4,
SLC12A7, SLC15A3, SLC15A4, SLC16A1, SLC16A10, SLC16A6, SLC17A2, SLC17A8, SLC18A1, SLC19A2, SLC20A1, SLC22A1, SLC22A15, SLC22A23, SLC22A4, SLC23A2, SLC25A10, SLC25A11, SLC25A17, SLC25A20, SLC25A25, SLC25A26, SLC25A27, SLC25A28, SLC25A29,
SLC25A3, SLC25A30, SLC25A32, SLC25A33, SLC25A34, SLC25A37, SLC25A38, SLC25A42, SLC25A45, SLC25A5, SLC25A51, SLC26A2, SLC27A5, SLC2A1, SLC2A2, SLC30A1, SLC30A7, SLC30A9, SLC31A1, SLC31A2, SLC35A2, SLC35A3, SLC35B1, SLC35B2, SLC35B3,
SLC35C1, SLC35D1, SLC35D2, SLC35E1, SLC35E2A, SLC35E3, SLC35F6, SLC35G1, SLC36A1, SLC36A4, SLC37A3, SLC38A10, SLC38A12, SLC38A2, SLC38A3, SLC39A14, SLC39A9, SLC40A1, SLC44A1, SLC45A4, SLC46A3, SLC47A1, SLC48A1, SLC49A4, SLC4A1AP,
SLC4A2, SLC4A4, SLC60A2, SLC61A1, SLC66A1, SLC6A6, SLC6A9, SLC71A1, SLC7A2, SLC8B1, SLC9A6, SLC9A8, SLCO1B3, SLCO2A1, SLF2, SLIRP, SLK, SLMAP, SLU7, SLX9, SMAD1, SMAD2, SMAD4, SMAGP, SMAP1,
SMAP2, SMARCA4, SMARCA5, SMARCB1, SMARCC1, SMARCC2, SMARCD1, SMARCD2, SMARCE1, SMC1A, SMC2, SMC3, SMC4, SMC5, SMCHD1, SMCR8, SMG5, SMG7, SMG8, SMG9, SMIM12, SMIM15, SMIM18, SMIM20, SMIM7,
SMLR1, SMNDC1, SMO, SMOC1, SMPD2, SMPD4, SMURF1, SMURF2, SMYD2, SMYD5, SNAI1, SNAI2, SNAP23, SNAP29, SNAP47, SNAPC2, SNAPC3, SNAPIN, SND1, SNED1, SNF8, SNHG12, SNIP1, SNORA16A, SNORA19,
SNORA20, SNORA21, SNORA2B, SNORA3A, SNORA44, SNORA47, SNORA61, SNORA62, SNORA65, SNORA68, SNORA70, SNORA7A, SNORD103C, SNORD110, SNORD15A, SNORD17, SNORD2, SNORD37, SNORD38A, SNORD42A, SNORD42B, SNORD4A, SNORD52, SNORD53, SNORD55,
SNORD58B, SNORD68, SNORD70, SNORD72, SNORD73B, SNORD92, SNORD95, SNORD96A, SNORD99, SNRK, SNRNP40, SNRNP48, SNRNP70, SNRPA, SNRPA1, SNRPB, SNRPB2, SNRPC, SNRPD1, SNRPD3, SNRPG, SNTA1, SNTB1, SNTB2, SNU13,
SNURF, SNW1, SNX12, SNX14, SNX16, SNX18, SNX19, SNX2, SNX24, SNX27, SNX30, SNX4, SNX6, SNX8, SOCS3, SOCS5, SOCS6, SOD1, SOD2, SON, SORBS1, SORD, SOS1, SOS2, SOWAHB,
SOWAHC, SOX13, SOX18, SP2, SP3, SPAST, SPATA1, SPATA17, SPATA2, SPATA22, SPATA33, SPCS2, SPECC1L, SPEN, SPG11, SPG21, SPG7, SPIN1, SPINT2, SPNS2, SPOPL, SPPL2B, SPPL3, SPRED1, SPRED2,
SPRTN, SPRYD3, SPTAN1, SPTBN1, SPTLC1, SPTLC2, SQOR, SQSTM1, SRD5A1, SREK1, SRF, SRFBP1, SRGAP2, SRP14, SRP19, SRP68, SRP72, SRP9, SRPK1, SRPK2, SRPRB, SRRM1, SRRM2, SRRT, SRSF1,
SRSF10, SRSF11, SRSF2, SRSF3, SRSF4, SRSF5, SRSF6, SRSF7, SRSF9, SRXN1, SS18, SS18L1, SS18L2, SSB, SSH1, SSNA1, SSR1, SSR2, SSR4, SSRP1, SSU72, SSX2IP, ST13, ST3GAL1, ST3GAL3,
ST7, ST7L, STAG1, STAG2, STAM, STAMBP, STAP2, STARD10, STARD3, STARD5, STAT1, STAT2, STAT3, STAT5B, STAT6, STAU1, STBD1, STEAP4, STEEP1, STIM1, STIMATE, STIP1, STK16, STK24, STK25,
STK35, STK36, STK38, STK4, STON1, STRAP, STRN, STRN3, STRN4, STT3A, STT3B, STX11, STX12, STX16, STX17, STX18, STX2, STX5, STX6, STX7, STX8, STXBP4, STXBP5, STYX, STYXL1,
SUB1, SUCLA2, SUCLG1, SUCLG2, SUFU, SUGP1, SUGT1, SULT1D1P, SUMF1, SUMO1, SUMO2, SUMO3, SUN1, SUPT5H, SUPT6H, SUPT7L, SUPV3L1, SUSD6, SUZ12, SWI5, SWT1, SYAP1, SYMPK, SYNCRIP, SYNE2,
SYNE3, SYNE4, SYNJ1, SYNPO, SYNRG, SYS1, SYVN1, SZRD1, SZT2, TAB1, TAB2, TAB3, TACC1, TACC3, TADA1, TAF15, TAF3, TAF4, TAF5L, TAF6, TAF7, TAF8, TAF9, TAFAZZIN, TALDO1,
TANC1, TAOK1, TAOK3, TAP1, TAPBP, TAPT1, TARDBP, TAS1R1, TAT, TATDN1, TATDN2, TAX1BP3, TBC1D10A, TBC1D10B, TBC1D12, TBC1D13, TBC1D15, TBC1D16, TBC1D20, TBC1D22A, TBC1D22B, TBC1D24, TBC1D2B, TBC1D32, TBC1D8,
TBC1D8B, TBCA, TBCC, TBCCD1, TBCEL, TBCK, TBL1X, TBL1XR1, TBL2, TBP, TBPL1, TBX3, TCEANC2, TCERG1, TCF12, TCF25, TCF3, TCF7L1, TCF7L2, TCHP, TCIRG1, TCTA, TCTN1, TDG, TDO2,
TDRP, TEAD1, TECR, TEDC2, TEN1, TENT4B, TEPSIN, TERF1, TERF2IP, TESK2, TET2, TET3, TEX10, TEX2, TEX264, TEX30, TF, TFAM, TFB2M, TFDP1, TFDP2, TFE3, TFG, TFIP11, TFPT,
TFR2, TFRC, TGFA, TGFBR1, TGFBR2, TGFBRAP1, TGM1, TGM2, TGS1, THAP1, THAP11, THAP12, THAP2, THAP3, THAP4, THOC2, THOC3, THOC5, THOC7, THRB, THUMPD2, TIGD5, TIMM10B, TIMM22, TIMM23,
TIMM44, TIMM8A, TIMM8B, TIMM9, TINAGL1, TIPARP, TIPRL, TJAP1, TJP1, TKFC, TKT, TLCD4, TLE1, TLE3, TLE4, TLE5, TLK1, TLK2, TLN1, TLNRD1, TM2D1, TM2D3, TM7SF3, TM9SF2, TM9SF3,
TM9SF4, TMA7, TMBIM4, TMC7, TMCO1, TMED10, TMED2, TMED5, TMED7, TMED8, TMEM109, TMEM120B, TMEM127, TMEM128, TMEM129, TMEM131, TMEM132E, TMEM134, TMEM135, TMEM140, TMEM161A, TMEM161B, TMEM165, TMEM167A, TMEM167B,
TMEM168, TMEM170B, TMEM175, TMEM176A, TMEM176B, TMEM179B, TMEM183A, TMEM185A, TMEM186, TMEM214, TMEM217, TMEM219, TMEM223, TMEM234, TMEM238, TMEM245, TMEM250, TMEM253, TMEM263, TMEM33, TMEM38B, TMEM41A, TMEM43, TMEM50A, TMEM50B,
TMEM59, TMEM60, TMEM63B, TMEM64, TMEM65, TMEM68, TMEM70, TMEM80, TMEM86B, TMEM87A, TMEM9B, TMIE, TMOD3, TMPPE, TMPRSS6, TMT1B, TMTC3, TMTC4, TMX1, TMX2, TMX3, TNFRSF14, TNFRSF1B, TNIP2, TNKS,
TNKS2, TNPO1, TNPO2, TNPO3, TNRC6A, TNRC6C, TNS3, TOB1, TOB2, TOLLIP, TOM1L1, TOMM20, TOMM22, TOMM40, TOMM5, TOMM70, TOP2B, TOP3A, TOP3B, TOPORS, TP53, TP53BP2, TP53I13, TP53INP1, TP53INP2,
TPD52, TPGS1, TPMT, TPRKB, TRA2A, TRA2B, TRADD, TRAF2, TRAF6, TRAF7, TRAK1, TRAM1, TRAM2, TRAPPC10, TRAPPC11, TRAPPC12, TRAPPC13, TRAPPC2, TRAPPC3, TRAPPC6A, TRAPPC6B, TRAPPC8, TRIAP1, TRIM11, TRIM25,
TRIM26, TRIM27, TRIM28, TRIM32, TRIM33, TRIM41, TRIM44, TRIM56, TRIM65, TRIO, TRIP11, TRIP12, TRIP6, TRIR, TRIT1, TRMT1, TRMT10C, TRMT11, TRMT1L, TRMT61A, TRMT61B, TRNAU1AP, TRNT1, TRPC4AP, TRRAP,
TRUB1, TSC1, TSC22D2, TSC22D3, TSEN15, TSLIG1, TSLIG2, TSNAXIP1, TSPAN12, TSPAN15, TSPAN31, TSPAN33, TSPAN4, TSPAN9, TSPYL1, TSR3, TSSK6, TST, TTC13, TTC14, TTC17, TTC21A, TTC23, TTC33, TTC36,
TTC39B, TTC39C, TTC7A, TTC8, TTC9C, TTI1, TTI2, TTLL11, TTLL5, TTR, TTYH2, TUBA4A, TUBD1, TUBG1, TUBGCP3, TUBGCP4, TUBGCP6, TUFM, TUG1, TULP4, TUSC2, TUT1, TUT4, TUT7, TWF1,
TWF2, TWSG1, TXLNA, TXNDC11, TXNDC12, TXNDC15, TXNDC17, TXNDC9, TXNL1, TXNL4A, TXNL4B, TXNRD2, TYSND1, TYW2, TYW5, U2AF1, U2AF2, UBA2, UBA3, UBA5, UBA52, UBAC1, UBAC2, UBALD1, UBAP2L,
UBB, UBC, UBE2A, UBE2B, UBE2D2, UBE2D3, UBE2D4, UBE2F, UBE2G2, UBE2H, UBE2J1, UBE2J2, UBE2K, UBE2L3, UBE2M, UBE2N, UBE2O, UBE2Q1, UBE2R2, UBE2S, UBE2V2, UBE2W, UBE2Z, UBE3A, UBE3B,
UBE3C, UBE4B, UBFD1, UBL5, UBL7, UBN2, UBOX5, UBP1, UBQLN1, UBQLN2, UBQLN4, UBR1, UBR3, UBR4, UBR5, UBR7, UBTD1, UBXN2A, UBXN2B, UBXN4, UBXN7, UCHL3, UCK2, UCKL1, UFM1,
UGCG, UGDH, UGGT1, UGP2, UGT1A3, UGT1A5, UGT1A6, UGT1A9, UGT2B10, UGT2B17, UGT3A1, UGT3A2, UHRF2, UNC119B, UNKL, UOX, UPB1, UPF2, UPP2, UQCC5, UQCRB, UQCRFS1, UQCRH, URB2, URI1,
UROD, USB1, USE1, USF1, USF3, USHBP1, USO1, USP1, USP10, USP14, USP15, USP16, USP18, USP19, USP21, USP22, USP24, USP25, USP3, USP30, USP31, USP32, USP33, USP34, USP36,
USP38, USP39, USP4, USP40, USP45, USP46, USP47, USP48, USP49, USP53, USP6NL, USP8, USP9X, UTP11, UTP14A, UTP14C, UTP15, UTP18, UTP23, UTP3, UTP4, UTRN, UXT, VAC14, VAMP2,
VAMP3, VAMP5, VAMP8, VAPA, VAPB, VARS1, VASP, VCF1, VCL, VCP, VCPIP1, VDAC1, VDAC2, VDAC3, VEZF1, VEZT, VGLL4, VHL, VIRMA, VKORC1L1, VMA12, VMP1, VPS11, VPS13A, VPS13B,
VPS13C, VPS13D, VPS25, VPS26A, VPS26C, VPS29, VPS33A, VPS35, VPS36, VPS37A, VPS37B, VPS37C, VPS39, VPS41, VPS4A, VPS4B, VPS50, VPS51, VPS54, VPS8, VPS9D1, VTA1, VTI1A, VTI1B, VTN,
VWA5A, VWCE, WAC, WAPL, WASF1, WASF2, WASHC1, WASHC4, WASHC5, WASL, WBP11, WBP1L, WBP2, WBP4, WDCP, WDFY1, WDFY3, WDR1, WDR13, WDR20, WDR26, WDR3, WDR33, WDR37, WDR43,
WDR45, WDR45B, WDR46, WDR48, WDR5, WDR59, WDR70, WDR74, WDR75, WDR77, WDR83, WDR89, WDSUB1, WHAMM, WHR1, WIPI2, WNK1, WRAP53, WRNIP1, WSB1, WSB2, WTAP, WTIP, WWC1, WWP1,
WWP2, WWTR1, XAB2, XDH, XK, XKR6, XPA, XPNPEP1, XPNPEP3, XPO1, XPO5, XPO6, XPO7, XPOT, XRCC4, XRN1, XRN2, XRRA1, XXYLT1, XYLT2, YAP1, YARS1, YBEY, YBX1, YBX3,
YEATS2, YIPF3, YIPF4, YIPF5, YKT6, YLPM1, YME1L1, YOD1, YPEL2, YPEL3, YPEL5, YRDC, YTHDC1, YTHDF1, YTHDF2, YTHDF3, YWHAB, YWHAE, YWHAG, YWHAH, YWHAQ, YY1, ZBED6, ZBTB1, ZBTB10,
ZBTB11, ZBTB16, ZBTB17, ZBTB18, ZBTB2, ZBTB21, ZBTB24, ZBTB25, ZBTB26, ZBTB33, ZBTB34, ZBTB4, ZBTB41, ZBTB48, ZBTB49, ZBTB6, ZBTB8A, ZBTB9, ZC2HC1C, ZC3H11A, ZC3H14, ZC3H15, ZC3H4, ZC3H7A, ZC3H7B,
ZC3HAV1, ZC3HC1, ZCCHC10, ZCCHC14, ZCCHC17, ZCCHC2, ZCCHC7, ZCCHC8, ZCCHC9, ZCRB1, ZDHHC17, ZDHHC18, ZDHHC21, ZDHHC24, ZDHHC3, ZDHHC4, ZDHHC5, ZDHHC6, ZDHHC7, ZDHHC8, ZDHHC9, ZEB1, ZFAND3, ZFAND4, ZFAND5,
ZFC3H1, ZFHX2, ZFHX3, ZFP2, ZFP3, ZFP30, ZFP36, ZFP36L1, ZFP36L2, ZFP62, ZFP64, ZFPL1, ZFR, ZFX, ZFYVE1, ZFYVE16, ZFYVE26, ZFYVE27, ZGPAT, ZHX1, ZHX2, ZHX3, ZKSCAN1, ZKSCAN3, ZKSCAN5,
ZMAT3, ZMIZ2, ZMYM1, ZMYM2, ZMYM4, ZMYND11, ZNF106, ZNF148, ZNF18, ZNF189, ZNF207, ZNF212, ZNF22, ZNF226, ZNF236, ZNF24, ZNF260, ZNF263, ZNF266, ZNF267, ZNF274, ZNF275, ZNF276, ZNF280B, ZNF280D,
ZNF281, ZNF292, ZNF318, ZNF319, ZNF324, ZNF326, ZNF346, ZNF358, ZNF362, ZNF367, ZNF384, ZNF385A, ZNF394, ZNF395, ZNF407, ZNF408, ZNF410, ZNF436, ZNF445, ZNF451, ZNF48, ZNF507, ZNF512B, ZNF519, ZNF524,
ZNF560, ZNF565, ZNF592, ZNF613, ZNF622, ZNF623, ZNF628, ZNF638, ZNF644, ZNF652, ZNF655, ZNF664, ZNF672, ZNF7, ZNF707, ZNF717, ZNF746, ZNF750, ZNF768, ZNF770, ZNF771, ZNF777, ZNF780A, ZNF780B, ZNF799,
ZNF800, ZNF830, ZNF839, ZNF878, ZNF91, ZNFX1, ZNHIT3, ZNRF1, ZNRF3, ZRANB1, ZRANB3, ZRSR2P1, ZSCAN2, ZSCAN22, ZSCAN25, ZSCAN29, ZSWIM3, ZSWIM6, ZSWIM8, ZUP1, ZWILCH, ZWINT, ZXDC, ZYG11A, ZYG11B,
ZZEF1, ZZZ3
